Organism: Homo sapiens
Source: Enrichr library Rare Diseases AutoRIF Gene Lists
Set type: genes associated with a disease
Resource: https://amp.pharm.mssm.edu/geneshot/

Genes (16):
- ICAM1 (intercellular adhesion molecule 1)
- PIP (prolactin induced protein)
- GAPDH (glyceraldehyde-3-phosphate dehydrogenase)
- EPCAM (epithelial cell adhesion molecule)
- TACR3 (tachykinin receptor 3)
- APOE (apolipoprotein E)
- CAST (calpastatin)
- BMP3 (bone morphogenetic protein 3)
- AGA (aspartylglucosaminidase)
- CA1 (carbonic anhydrase 1)
- CSF3R (colony stimulating factor 3 receptor)
- CXCR4 (C-X-C motif chemokine receptor 4)
- CXCL12 (C-X-C motif chemokine ligand 12)
- APP (amyloid beta precursor protein)
- SREBF1 (sterol regulatory element binding transcription factor 1)
- MRPL23 (mitochondrial ribosomal protein L23)

Gene list: WHIMS
